Organism: Rattus norvegicus
Source: Alliance of Genome Resources disease annotations
Evidence codes: IEA electronic annotation

Associated genes (2):
- Thg1l (tRNA-histidine guanylyltransferase 1-like): implicated via orthology, IEA based on THG1 (Sce)
- Ufm1 (ubiquitin-fold modifier 1): implicated via orthology, IEA based on Ufm1 (Dme)

Further genes annotated to more specific terms (84):
Sptbn2 Ttpa Ifng Ankfy1 Tubb2b Tubb3 Tubb4a Tp53 Hspa1l Skor2 Vps41 Rubcn Tdp1 Mre11 Vps13d Vps13c Vwa3b Ano10 Sacs Grm1 Atp8a2 Tubb5 Gdap2 Tubb4b Coq8a
Atr Wdr81 Pcna Hspa1a Sil1 Uba5 Wwox Pnkp Agtr1a Scyl1 Il2 Setx Bax-ps2 Hspa1b Snx13 Agtr1b Atcay Bak1 Pmpca Bax Bik Tp73 Hdac4 Pitrm1 Tubb6
Coa7 Atg7 Tpp1 Fxn Twnk Tp63 Syne1 Slc9a1 Stub1 Hspa8-ps23 Tdp2 Vldlr Snx14 Atm Ca8 Xrcc1 Coq8b Vps13a Tubb1 Hspa8 Atg5 Tubb2a Hspa2 Il6 mt-Nd1
Pik3r5 Snx25 Hsc70-ps1 Aptx Prdx3 Grid2 Cwf19l1 Syt14 Rnu12

Disease: autosomal recessive cerebellar ataxia
A cerebellar ataxia that has material basis in autosomal recessive inheritance.
Identifier: DOID:0050950
Parent terms: is a autosomal recessive disease; is a cerebellar ataxia
Child terms with annotated genes: early-onset ataxia with oculomotor apraxia and hypoalbuminemia (1); Charlevoix-Saguenay spastic ataxia (2); cerebellar ataxia, impaired intellectual development, and dysequilibrium syndrome (12); autosomal recessive spinocerebellar ataxia 10 (1); ataxia-oculomotor apraxia 3 (1); Cayman type cerebellar ataxia (1); primary coenzyme Q10 deficiency 4 (2); autosomal recessive spinocerebellar ataxia 28 (1); autosomal recessive spinocerebellar ataxia 29 (1); autosomal recessive spinocerebellar ataxia 30 (1); autosomal recessive spinocerebellar ataxia 31 (1); autosomal recessive spinocerebellar ataxia 32 (1); autosomal recessive spinocerebellar ataxia 33 (1); autosomal recessive spinocerebellar ataxia 34 (1); Valence-Farazi cerebellar ataxia syndrome (1); autosomal recessive spinocerebellar ataxia 16 (1); autosomal recessive spinocerebellar ataxia 18 (1); autosomal recessive spinocerebellar ataxia 15 (1); autosomal recessive spinocerebellar ataxia 14 (1); autosomal recessive spinocerebellar ataxia 7 (1); autosomal recessive spinocerebellar ataxia 12 (1); autosomal recessive spinocerebellar ataxia 2 (1); autosomal recessive spinocerebellar ataxia 13 (1); autosomal recessive spinocerebellar ataxia 11 (1); autosomal recessive spinocerebellar ataxia 17 (1); autosomal recessive spinocerebellar ataxia 19 (1); autosomal recessive spinocerebellar ataxia 20 (3); mitochondrial DNA depletion syndrome 7 (1); Marinesco-Sjogren syndrome (1); autosomal recessive spinocerebellar ataxia 25 (1); autosomal recessive spinocerebellar ataxia 26 (1); ataxia-oculomotor apraxia 4 (1); familial isolated deficiency of vitamin E (1); autosomal recessive spinocerebellar ataxia 21 (1); autosomal recessive spinocerebellar ataxia 4 (3); autosomal recessive spinocerebellar ataxia 23 (1); autosomal recessive spinocerebellar ataxia 22 (1); autosomal recessive spinocerebellar ataxia 24 (1); autosomal recessive spinocerebellar ataxia 27 (1); autosomal recessive spinocerebellar ataxia 8 (1); ataxia telangiectasia (24); Friedreich ataxia (4); Autosomal Recessive Spinocerebellar Ataxia with Axonal Neuropathy (3)
